GO term: negative regulation of ossification
Species: Mus musculus
Database: Gene Ontology annotations
Description: Any process that stops, prevents, or reduces the frequency, rate or extent of ossification, the formation of bone or of a bony substance or the conversion of fibrous tissue or of cartilage into bone or a bony substance.
Identifier: GO:0030279
Synonyms: down regulation of ossification; down-regulation of ossification; downregulation of ossification; negative regulation of bone biosynthesis; negative regulation of bone formation
Parent terms: is a regulation of ossification; is a negative regulation of multicellular organismal process
Regulates: negatively regulates ossification
Child terms with annotated genes: negative regulation of bone mineralization (20)
Aspect: biological process
Evidence codes: IDA direct assay; IEA electronic annotation; IMP mutant phenotype; ISO sequence orthology; ISS sequence or structural similarity

Genes annotated directly (28):
- Acvr1b (activin A receptor, type 1B): acts upstream of or within, ISO | involved in, IEA; ISO
- Acvr2a (activin receptor IIA): acts upstream of or within, ISO
- Acvr2b (activin receptor IIB): acts upstream of or within, ISO | involved in, IDA PMID:28659341
- Bcl2 (B cell leukemia/lymphoma 2): acts upstream of or within, IMP PMID:9008714
- Bmp3 (bone morphogenetic protein 3): acts upstream of or within, ISO | involved in, IEA; ISO
- Calca (calcitonin/calcitonin-related polypeptide, alpha): acts upstream of or within, IMP (negatively regulates ossification) PMID:12488435; IMP (negatively regulates ossification) PMID:15537449
- Calcr (calcitonin receptor): acts upstream of or within, IMP (negatively regulates ossification) PMID:14970190
- Dkk1 (dickkopf WNT signaling pathway inhibitor 1): involved in, IMP PMID:18505822; ISO; IEA
- Dlk1 (delta like non-canonical Notch ligand 1): involved in, ISO (negatively regulates ossification involved in bone remodeling)
- Enpp1 (ectonucleotide pyrophosphatase/phosphodiesterase 1): acts upstream of or within, IMP (negatively regulates ossification) PMID:9662402
- Gdf10 (growth differentiation factor 10): acts upstream of or within, ISO | involved in, IEA; ISO
- Gfra4 (glial cell line derived neurotrophic factor family receptor alpha 4): acts upstream of or within, IMP (negatively regulates ossification) PMID:16497798
- Hif1a (hypoxia inducible factor 1, alpha subunit): involved in, IMP PMID:22081627
- Kremen1 (kringle containing transmembrane protein 1): involved in, IMP PMID:18505822; IEA
- Kremen2 (kringle containing transmembrane protein 2): involved in, IMP PMID:18505822; IEA
- Mdk (midkine): involved in, IMP PMID:20200993
- Mef2c (myocyte enhancer factor 2C): involved in, ISS; ISO
- Notch1 (notch 1): involved in, IMP PMID:21493891
- Ptk2b (PTK2 protein tyrosine kinase 2 beta): involved in, ISO; IEA
- Rbpj (recombination signal binding protein for immunoglobulin kappa J region): involved in, IMP PMID:21493891
- Sfrp1 (secreted frizzled-related protein 1): acts upstream of or within, IMP PMID:19254787 | involved in, IEA; ISO
- Smad6 (SMAD family member 6): involved in, IMP (occurs in outflow tract) PMID:10655064; IEA
- Smad7 (SMAD family member 7): involved in, IDA PMID:29503843; IEA
- Smurf1 (SMAD specific E3 ubiquitin protein ligase 1): acts upstream of or within, IMP PMID:15820682
- Sost (sclerostin): acts upstream of or within, IMP PMID:23918385
- Sox9 (SRY (sex determining region Y)-box 9): involved in, IMP PMID:20056916; IEA; ISO
- Tgfb1 (transforming growth factor, beta 1): acts upstream of or within, IDA PMID:15820682
- Tmem53 (transmembrane protein 53): involved in, IMP PMID:33824347; ISS; IEA; ISO

Genes annotated directly: involved in, ISO (6):
Adrb2, Cyp27b1, Mkx, P2ry2, Tph1, Vdr

Genes annotated directly: involved in, IEA; ISO (4):
- Chsy1 (chondroitin sulfate synthase 1)
- Lrp4 (low density lipoprotein receptor-related protein 4)
- Smad2 (SMAD family member 2)
- Smad3 (SMAD family member 3)

Further genes annotated to more specific terms (16):
- Ahsg (alpha-2-HS-glycoprotein)
- Bcor (BCL6 interacting corepressor)
- Ccr1 (C-C motif chemokine receptor 1)
- Ccr1l1 (C-C motif chemokine receptor 1 like 1)
- Ecm1 (extracellular matrix protein 1)
- Fgf23 (fibroblast growth factor 23)
- Gata1 (GATA binding protein 1)
- Grem1 (gremlin 1, DAN family BMP antagonist)
- Ltbp3 (latent transforming growth factor beta binding protein 3)
- Mepe (matrix extracellular phosphoglycoprotein with ASARM motif (bone))
- Nfe2 (nuclear factor, erythroid derived 2)
- Pth (parathyroid hormone)
- Rflna (refilin A)
- Rflnb (refilin B)
- Srgn (serglycin)
- Trpm4 (transient receptor potential cation channel, subfamily M, member 4)
